GO term: pteridine-containing compound biosynthetic process
Species: Pseudomonas aeruginosa PAO1
Database: Gene Ontology annotations
Description: The chemical reactions and pathways resulting in the formation of any compound containing pteridine (pyrazino(2,3-dipyrimidine)), e.g. pteroic acid, xanthopterin and folic acid.
Identifier: GO:0042559
Synonyms: pteridine and derivative biosynthesis; pteridine and derivative biosynthetic process; pteridine-containing compound anabolism; pteridine-containing compound biosynthesis; pteridine-containing compound formation; pteridine-containing compound synthesis
Parent terms: is a biosynthetic process; is a pteridine-containing compound metabolic process
Child terms with annotated genes: tetrahydrobiopterin biosynthetic process (4); folic acid-containing compound biosynthetic process (19)
Aspect: biological process
Evidence codes: IEA electronic annotation

Genes annotated directly (1):
- folX (D-erythro-7,8-dihydroneopterin triphosphate 2'-epimerase): involved in, IEA

Further genes annotated to more specific terms (20):
folA folB folC folD folE1 folE2 folK folP glyA1 glyA2 glyA3 metF PA0583 PA5228 PA5539 pabB pabC phhB thrH trpG
